GO term: maintenance of gastrointestinal epithelium
Species: Canis lupus familiaris
Database: Gene Ontology annotations
Description: Protection of epithelial surfaces of the gastrointestinal tract from proteolytic and caustic digestive agents.
Identifier: GO:0030277
Parent terms: is a epithelial structure maintenance; is a digestive system process
Child terms with annotated genes: intestinal epithelial structure maintenance (4)
Aspect: biological process
Evidence codes: IBA biological aspect of ancestor; IEA electronic annotation

Genes annotated directly (6):
- TFF2 (trefoil factor 2): involved in, IBA; IEA
- MUC4 (mucin 4, cell surface associated): involved in, IBA
- TFF3 (trefoil factor 3): involved in, IBA; IEA
- CRACD (capping protein inhibiting regulator of actin dynamics): involved in, IBA; IEA
- VSIG1 (V-set and immunoglobulin domain containing 1): involved in, IEA; IBA
- TFF1 (trefoil factor 1): involved in, IEA; IBA

Genes annotated directly: involved in, IEA (4):
- NOD2 (nucleotide binding oligomerization domain containing 2)
- PBLD (phenazine biosynthesis like protein domain containing)
- STRAP (serine/threonine kinase receptor associated protein)
- TLR9 (toll like receptor 9)

Further genes annotated to more specific terms (4):
IL10RA INAVA SOX9 TLR4
